# HLF (HLF transcription factor, PAR bZIP family member)

Organism: Homo sapiens
Source: ChEA3 tissue library, prostate
Content: genes co-expressed with the factor in samples of this tissue

Co-expressed genes (300):
MYLK, MYH11, CHRDL1, ARHGAP10, PDE5A, SYNPO2, LDB3, IRAG1, PPP1R12B, MEIS1, SLC8A1, ABCA8, MYOCD, WFDC1, COL14A1, PGR, C7, SORBS1, ACSS3, AOC3, NHSL2, ITGA1, SETBP1, VSTM4, GPRASP1,
PIEZO2, CSRP1, PREX2, SCN7A, ADCY5, MYOM1, PCDH18, IGF1, RBFOX3, TCF4, ADAM33, PDZRN4, DIXDC1, RUNX1T1, SMTN, CLIP3, TPM1, BOC, DAAM2, ITGA7, FHL1, SYNE1, TNS1, CNN1, GPM6B,
ITIH5, ITGA8, SPARCL1, CALD1, ITGA9, RASL12, PGM5, CRISPLD2, CPED1, ZNF423, ACACB, HEPH, COL4A3, COL4A4, TIMP3, LPP, DMD, ADAM22, HIC1, RBPMS, PBX1, KLF9, TACC1, NKD1, NFIA,
A2M, KCNMB1, ALDH1A2, STARD9, RORA, RBMS3, PTGIS, FBLN1, ACTG2, FILIP1L, C1QTNF7, FAT4, TAGLN, DES, PYGM, ACTA2, EEF2K, MAOB, CACNA1C, ESR1, OGN, CGNL1, LSAMP, MSRB3, PER3,
NFASC, BNC2, N4BP2L2, SORBS2, PCSK7, SVIL, PRKCB, PALLD, PARM1, CBX7, ZBTB20, PDE7B, MKX, JAM2, ZEB2, KIAA1755, ZEB1, MASP1, PCDH10, CCDC80, LARGE1, JAM3, SRD5A2, MAGI2, TNRC6A,
FAIM2, CNTN1, ADGRA2, LRRC37A3, PARVA, GSTM2, EYA1, ZNF483, EBF1, KANK2, FOXF1, WSCD2, PLCL1, LDLRAD4, CYBRD1, HIF3A, MATN2, DACH1, RIC3, CCDC136, SMG6, SOBP, TRPC4, ZNF532, FAM153A,
IL16, CRY2, GTF2IRD2B, STAT5B, DGLUCY, FAT3, NRIP2, ADRA1A, FAM107A, ELN, EDNRA, C3orf70, ARMCX4, CSPG4P12, DACT1, ANKRD44, KANSL1L, FXYD6, MPDZ, SPOCK3, TRANK1, HHIP, SULF1, REV3L, MAML2,
MYO1F, RSPO2, BRD7P4, ADCY4, CD302, NTRK3, SPEG, MAP1A, PLEKHA5, EYA4, PDZRN3, HSPB6, TNS2, ASB2, CYP4V2, SYTL4, MXRA5, CCN2, PLXDC2, CACNB2, MPV17L, DCN, TGFBR3, LRRK2, GFRA1,
CARINH, PRRX1, PTN, TMEM47, GOLGA8N, ARID1B, ADHFE1, ABCA6, SLC2A3, TSHZ2, GTF2IRD2, PRDM6, TNRC6C, GLB1L3, CES1, ELMO1, TTC23, ZNF280D, RNF150, ENTPD1, KLF2, ANGPT1, RHOJ, LAMA4, RCAN2,
BTG2, LTBP3, GNA14, MYO15B, PHLDB1, RNF112, DCLK1, ATRNL1, CCDC178, ABCA9, DENND2B, SHROOM4, CATSPER2, ACAP1, C1S, PLPP3, FRY, ARHGEF6, DTWD1, AC073333.1, NR2F2, ADAM3B, MPPED2, NLGN3, CCDC69,
TCF21, LIMS2, RYR3, ACOT11, TPCN2, MAPK10, FRMD4A, TGFB1I1, GARNL3, CEP112, RGS5, TPM2, ADCY2, PDGFRB, TMEM252, FAM153B, TTLL3, N4BP2L1, AOPEP, FMNL3, ZNF333, ITGA11, PODN, ARL17B, SNED1,
IL1R1, ZCCHC24, P2RX1, TIAM2, JPH2, COL15A1, RHOB, UBAP1L, CFLAR, PPP1R12A, CDH19, MRTFB, MYL9, EZH1, GK5, DIO2, SFRP1, MTMR10, GSN, ECHDC2, ENOSF1, ZNF589, NFIC, LTBP4, MAMDC2
